Organism: Homo sapiens
Source: Harmonizome
Gene-disease associations curated from genetic association studies

lead poisoning, nervous system, adult: ALAD, APOE
coronary heart disease among japanese.: ADRB3
  disease cluster belonging to disease group cardiovascular (Genetic Association Database)
autoimmune diseases; pelvic pain; prostatitis; syndrome: IL10, IL6, TGFB1, TNF
  disease cluster belonging to disease group immune (Genetic Association Database)
resting heart rate: ADRB1, CASQ1, SCN5A
upper aerodigestive tract cancer: CCND1
  disease cluster belonging to disease group cancer (Genetic Association Database)
breast neoplasms; fibrocystic breast disease; mammary neoplasms; neoplasm invasiveness: TNF
  disease cluster belonging to disease group cancer (Genetic Association Database)
cardiovascular diseases; carotid artery diseases; cerebrovascular disorders; hypertension: ACE, AGT, AGTR1
  disease cluster belonging to disease group cardiovascular (Genetic Association Database)
autoimmune diseases; thyroid diseases: IL1A, IL1B, IL1RN, IL2RA, PTPN22
  disease cluster belonging to disease group immune (Genetic Association Database)
glaucoma, early-onset: CYP1B1, MYOC
  disease cluster belonging to disease group vision (Genetic Association Database)
late-onset glycogen storage disease type ii: GAA
  disease cluster belonging to disease group metabolic (Genetic Association Database)
aneuploidy; precursor cell lymphoblastic leukemia-lymphoma: RFC1
  disease cluster belonging to disease group cancer (Genetic Association Database)
chronic graft-versus-host disease: IL1A
arthritis, juvenile rheumatoid; arthritis, rheumatoid;: IL7R
  disease cluster belonging to disease group immune (Genetic Association Database)
hemochromatosis; liver diseases; liver neoplasms: HFE
  disease cluster belonging to disease group cancer (Genetic Association Database)
carcinoma; endometrial neoplasms: CYP1B1, ESR1, MMP2, MMP3, MMP7, VEGFA
  disease cluster belonging to disease group cancer (Genetic Association Database)
acid lipase deficiency and cholesterol ester storage disease: LIPA
  disease cluster belonging to disease group metabolic (Genetic Association Database)
chronic hepatitis c infection: IFNL1, IFNL2, IFNL3
  disease cluster belonging to disease group infection (Genetic Association Database)
anti-cyclic citrullianted peptide antibody: BTNL2, HLA-DRA
  disease cluster belonging to disease group immune (Genetic Association Database)
dramatically increased serum enzyme levels: SOD3
  disease cluster belonging to disease group other (Genetic Association Database)
hyperhomocysteinemia; spinal dysraphism: MTHFR
  disease cluster belonging to disease group metabolic (Genetic Association Database)
inflammatory bowel disease, nos; inflammatory bowel diseases; venous thrombosis: F5
  disease cluster belonging to disease group unknown (Genetic Association Database)
ahg deficiency disease; hemophilia a; hepatitis c: CCR5
  disease cluster belonging to disease group hematological (Genetic Association Database)
fetal death; pre-eclampsia; pregnancy complications; premature birth: IL10, IL6
  disease cluster belonging to disease group unknown (Genetic Association Database)
thalassemia; thalassemia, beta: HBB, HBE1
  disease cluster belonging to disease group hematological (Genetic Association Database)
carcinoma, hepatocellular; liver cirrhosis; thrombosis: F2, F5, MTHFR, SERPINE1
  disease cluster belonging to disease group cancer (Genetic Association Database)
malignant vascular injury: ACE
  disease cluster belonging to disease group other (Genetic Association Database)
diabetes mellitus, type 2; diabetes, gestational;: KCNQ1
  disease cluster belonging to disease group metabolic (Genetic Association Database)
leukemia, myeloid; neoplasms, second primary: MDM2, TP53
  disease cluster belonging to disease group cancer (Genetic Association Database)
bone resorption; osteoporosis: IL6
  disease cluster belonging to disease group unknown (Genetic Association Database)
colorectal adenocarcinomas: APC, TP53
  disease cluster belonging to disease group cancer (Genetic Association Database)

Collection: GAD Gene-Disease Associations
